# lethal - all die during second instar larval stage

Organism: Drosophila melanogaster
Source: FlyBase phenotype annotations (phenotypic class, or the anatomical structure affected)
Aspect: phenotypic class

A phenotype of a population that is the death of all animals in that population during the second instar larval stage.

Genes whose perturbation gives this phenotype (11):
- Adck1 (aarF domain containing kinase 1): Adck1<1> PMID:31175694
- apn (apnoia): apn<1> PMID:30645584; apn<43> (recessive) PMID:30892787
- CIAPIN1 (Cytokine induced apoptosis inhibitor 1): Ciapin1<NP5152> (recessive) PMID:23444317; Ciapin1<2> (recessive) PMID:23444317
- CRIF (CR6-interacting factor): CRIF<EY03252> PMID:25483042
- Dhc64C (Dynein heavy chain 64C): Dhc64C<R3370Q> PMID:38949648; Dhc64C<R1951C> PMID:38949648; Dhc64C<STOP> PMID:38949648
- Dis3 (Dis3): Dis3<3> PMID:27029730; Dis3<6> PMID:27029730; Dis3<4> PMID:27029730; 3 more
- Eogt (EGF-domain O-GlcNAc transferase): Eogt<ex10> (recessive) PMID:23671640
- LTV1 (LTV1 ribosome biogenesis factor): LTV1<E1> PMID:25858587
- Rexo5 (RNA exonuclease 5): Rexo5<E497K> PMID:29045842; Rexo5<c04255> PMID:29045842
- Su(var)3-7 (Suppressor of variegation 3-7): Su(var)3-7<14> (maternal effect) PMID:12136016
- wcy (wacky): wcy<A> PMID:26812014; wcy<F> PMID:26812014

Identifier: FBcv:0002008
Parent terms: is a lethal - all die before end of second instar larval stage; is a lethal - all die during larval stage; is a majority die during second instar larval stage
